HP_ABNORMAL_CORONARY_ARTERY_MORPHOLOGY
Homo sapiens, MSigDB 2026.2.Hs, Human Phenotype Ontology

Abnormal coronary artery morphology. Any structural abnormality of the coronary arteries. [https://orcid.org/0000-0002-0736-9199]

Exact source: HP:0006704

Members (78):
ABCA1, ABCC6, ABCG5, ABCG8, ACTA2, ADIPOQ, ANAPC7, APOA1, APOA2, APOB, APOE, BRCC3, CELA2A, CEP19, CIROP, CYP27A1, CYP7A1, DYRK1B, EFEMP2, EHMT1, ELN, EMILIN1, ENPP1, EPHX2, ERCC6,
ERCC8, ESR1, FBN1, FOXE3, GHR, GLB1, GPIHBP1, HEY2, HGD, LDLR, LDLRAP1, LIPC, LMNA, LMX1B, LOX, LRP6, LZTR1, MAT2A, MEF2A, MFAP5, MLXIPL, MYH11, MYLK, NADSYN1, NOTCH3,
NT5E, PCSK9, PLXND1, PNPLA2, POLR1A, PPARG, PPFIBP1, PPP1R17, PRKG1, SERPIND1, SGSM3, SLC6A1, SLC6A11, SMAD2, SMAD3, SMAD4, SMPD1, TBX5, TGFB2, TGFB3, TGFBR1, TGFBR2, THSD4, TKT, XYLT1,
XYLT2, YY1AP1, ZNF687
